PAF1 (Saccharomyces cerevisiae): relations recorded in curated interaction databases

PAF1 interacts with ADH1 (BioGRID) [PMID 20732871]; CCR4 (BioGRID) [PMID 9891041, 29158339]; CDC73 (IntAct/BioGRID) [PMID 9032243, 9891041, 11884586, 12242279, 14759368, 16429126 and 7 more]; CHD1 (IntAct/BioGRID) [PMID 16429126, 29019976]; CTR9 (IntAct/BioGRID) [PMID 10219085, 11805826, 11884586, 12242279, 12667454, 14759368 and 5 more]; INO80 (BioGRID) [PMID 26798134]; LEO1 (IntAct/BioGRID) [PMID 11884586, 11927560, 12242279, 14759368, 16429126, 16554755 and 4 more]; LSM1 (BioGRID) [PMID 23222640]; NAB2 (BioGRID) [PMID 19840948]; NRD1 (BioGRID) [PMID 16246725]; RTF1 (IntAct/BioGRID) [PMID 11805826, 11884586, 11927560, 12242279, 14759368, 16429126 and 6 more]; SEN1 (IntAct/BioGRID) [PMID 16554755, 18342605]; SSA1 (IntAct) [PMID 19536198]; SSA2 (IntAct) [PMID 19536198]; TAF10 (BioGRID) [PMID 12052880].
PAF1 is in a complex with CDC73 (IntAct) [PMID 14681455]; CTR9 (IntAct) [PMID 14681455]; LEO1 (IntAct) [PMID 14681455]; RTF1 (IntAct) [PMID 14681455].